Gene set: EW-3
Species: Homo sapiens
Database: Harmonizome dataset COSMIC Cell Line Gene Mutation Profiles
Set type: cell line
Association: gene-cell line associations by mutation of gene in cell line
Measurement: gene mutation by data aggregation

Genes (299):
ABCA2, ACACA, ACAD8, ACSS1, ACTA1, ADAM18, ADAM23, ADAMTS14, ADAMTSL3, ADGRE1, ADGRG3, AGBL1, AHRR, ALKBH5, ANKAR, ANKRD30A, ANKRD30B, ANTXR1, AP4M1, APC, APLP1, APOC3, AR, ARHGEF17, ARHGEF2,
ARPC2, ASNSD1, ATP13A4, BAHCC1, BIRC6, BLNK, BMPR2, BRD10, BRF2, BRIP1, BUB1B, C5, CA10, CACNB4, CAGE1, CARMIL2, CARS2, CASP8AP2, CC2D1B, CCBE1, CCDC144CP, CCDC17, CCDC88C, CD2, CDC14B,
CDCA2, CDK8, CEP290, CFAP45, CFHR5, CHAF1A, CHD7, CHI3L1, CHST14, CIAO3, COMMD8, CPA6, CPAP, CPSF1, CRACD, CRIM1, CSN2, CT45A5, CTAGE1, CTTNBP2, CYLC2, DAGLA, DCTN1, DDX6, DICER1,
DIPK1B, DNAH1, DNAH2, DNAH8, DNMT1, DOCK5, DRC7, DTNA, DYRK1B, EIF2AK4, EIF2B1, EIF2B2, EIF2B4, EMILIN2, EMP3, ENGASE, EPS15, EPS8, ESR2, EXOC3L4, EXTL1, F11, FAM107B, FAM149B1, FAM8A1,
FER1L6, FLG, FLOT1, FOSB, FRY, GEM, GEN1, GFOD1, GGT1, GMPS, GNG8, GPC5, GPX7, GRID2IP, GSE1, GTF2IRD1, GUCY2F, GUSB, HAAO, HERC3, HLA-B, HMCN1, HS1BP3, HS3ST3A1, HSD17B4,
HTR1E, IFT172, IGHV1OR21-1, IL17RA, ITGA10, ITGAE, ITPR1, IZUMO4, KALRN, KMT2C, KRT31, KRT33A, KRT36, LAMA2, LAMA5, LCN1, LGI3, LILRA2, LIPF, LMOD2, LRRC32, LRRC42, LRRC63, LRRD1, MAGEC1,
MAP3K19, MAPK8IP1, ME1, MED26, MEI1, MERTK, MFSD12, MIOX, MSH3, MSTN, MUC4, MVP, MYO15A, NAALADL2, NAPB, NASP, NBEAL2, NCKAP1, NEK2, NFATC1, NPEPL1, NRXN1, NUP160, NUP37, OAS3,
ODF2L, OMP, ONECUT1, OR10A7, OR1L6, OR2G6, OR4M1, OR7C1, PCDH1, PCDHAC1, PCLO, PDE4DIP, PDE7B, PHKA1, PIGQ, PKHD1, PLB1, PLBD2, PLCB4, PLCG1, PLCG2, PLOD3, POLB, POLRMT, PREP,
PRKAG3, PRKCQ, PROM2, PSMG2, PTMS, PTPN11, RAPH1, RFX7, RIF1, RPA1, RPP40, RPS6, RUNDC3B, SAA2, SACS, SF3A3, SFRP4, SGCD, SH3BP2, SHANK2, SHPRH, SIPA1L2, SIPA1L3, SIRPA, SLC16A14,
SLC22A23, SLC25A10, SLC26A2, SLC26A5, SLC37A4, SLC4A4, SMARCE1, SMG5, SNX19, SOX9, SPATA31F1, SPTA1, SRP14, ST3GAL1, STAG2, TAAR6, TCHH, TDRD5, TECRL, TFE3, THADA, TM4SF5, TMCO1, TMEM132D, TMF1,
TNFRSF1A, TNXB, TP53, TPCN2, TPH2, TPR, TRIM27, TRIM40, TRMT2A, TRPM3, TRPM5, TSC2, TSPYL6, TTC12, TTC28, TTC7A, TTLL11, TTN, TUBA3D, UBL7, UGT2B15, UHRF1, UNC13B, UNC5B, USF3,
USH1C, UVRAG, VAX1, VPS13C, VWF, WDR11, WDR64, WDR76, WDR86, WDR93, XPA, YBX2, YES1, ZBTB38, ZBTB49, ZDHHC6, ZFYVE28, ZNF28, ZNF296, ZNF491, ZNF549, ZNF568, ZNF90, ZP4
